# allene oxide synthase activity

Organism: Arabidopsis thaliana
Source: Gene Ontology annotations
Aspect: molecular function
Evidence codes: EXP inferred from experiment; IDA direct assay; IEA electronic annotation

Catalysis of the reaction: 13(S)-hydroperoxylinolenate = 12,13(S)-epoxylinolenate + H2O.

Genes annotated directly (1):
- AOS (allene oxide synthase): enables, IDA PMID:16831431; EXP PMID:8756596; IDA PMID:9778849; IEA

Identifier: GO:0009978
Parent terms: is a hydro-lyase activity
